Organism: Homo sapiens
Source: Enrichr library Rummagene signatures
Set type: gene sets mined from supplementary tables of open-access papers
Resource: https://rummagene.com/

Labelled down (35):
- PTCHD4 (patched domain containing 4)
- ENC1 (ectodermal-neural cortex 1)
- KRTAP1-5 (keratin associated protein 1-5)
- MYO1B (myosin IB)
- CCL2 (C-C motif chemokine ligand 2)
- SFRP1 (secreted frizzled related protein 1)
- TENT5C (terminal nucleotidyltransferase 5C)
- GALNT5 (polypeptide N-acetylgalactosaminyltransferase 5)
- LYPD1 (LY6/PLAUR domain containing 1)
- KRTAP1-4 (keratin associated protein 1-4)
- ATP8B1 (ATPase phospholipid transporting 8B1)
- LIMCH1 (LIM and calponin homology domains 1)
- KRT18 (keratin 18)
- UGCG (UDP-glucose ceramide glucosyltransferase)
- LOXL4 (lysyl oxidase like 4)
- PLEKHG1 (pleckstrin homology and RhoGEF domain containing G1)
- ATP2B1 (ATPase plasma membrane Ca2+ transporting 1)
- PIK3R3 (phosphoinositide-3-kinase regulatory subunit 3)
- KRTAP1-3 (keratin associated protein 1-3)
- TMEM130 (transmembrane protein 130)
- GLT8D2 (glycosyltransferase 8 domain containing 2)
- TYMS (thymidylate synthetase)
- SULF1 (sulfatase 1)
- ROBO2 (roundabout guidance receptor 2)
- SYTL5 (synaptotagmin like 5)
- FRY (FRY microtubule binding protein)
- PLK2 (polo like kinase 2)
- ARHGAP18 (Rho GTPase activating protein 18)
- KRTAP1-1 (keratin associated protein 1-1)
- CCDC14 (coiled-coil domain containing 14)
- SLC14A1 (solute carrier family 14 member 1 (Kidd blood group))
- MGAT5 (alpha-1,6-mannosylglycoprotein 6-beta-N-acetylglucosaminyltransferase)
- RASSF2 (Ras association domain family member 2)
- GPR39 (G protein-coupled receptor 39)
- AMIGO2 (adhesion molecule with Ig like domain 2)

Gene list: PMC7299312-pgen.1008601.s013.xlsx-Down E P NUP Endo I EndoIV-Unnamed 6
Study: PMC7299312
